GO term: negative regulation of DNA-templated DNA replication
Species: Escherichia coli K-12
Database: Gene Ontology annotations
Description: Any process that stops, prevents, or reduces the frequency, rate or extent of DNA-dependent DNA replication.
Identifier: GO:2000104
Synonyms: negative regulation of DNA-dependent DNA replication
Parent terms: is a negative regulation of DNA replication; is a regulation of DNA-templated DNA replication
Regulates: negatively regulates DNA-templated DNA replication
Child terms with annotated genes: negative regulation of DNA-templated DNA replication initiation (7); replication fork arrest (1)
Aspect: biological process
Evidence codes: IBA biological aspect of ancestor; IDA direct assay

Genes annotated directly (2):
- gyrA (DNA gyrase subunit A): involved in, IDA PMID:9367775
- sbmC (DNA gyrase inhibitor): acts upstream of or within, IDA PMID:9442027 | involved in, IBA

Complexes and other annotated entities (1):
- CcdB-poisoned gyrase complex: involved in, IDA PMID:9367775

Further genes annotated to more specific terms (8):
argP, dnaA, dnaN, dps, hda, rplB, seqA, tus
